GO term: prephenate dehydrogenase (NADP+) activity
Species: Arabidopsis thaliana
Database: Gene Ontology annotations
Description: Catalysis of the reaction: NADP+ + prephenate = (4-hydroxyphenyl)pyruvate + CO2 + NADPH.
Identifier: GO:0004665
Parent terms: is a oxidoreductase activity, acting on the CH-CH group of donors, NAD or NADP as acceptor
Aspect: molecular function
Evidence codes: IEA electronic annotation

Genes annotated directly (2):
- AT1G15710 (prephenate dehydrogenase family protein): enables, IEA
- AT5G34930 (arogenate dehydrogenase): enables, IEA
